# axial cellular bud site selection

Organism: Candida albicans SC5314
Source: Gene Ontology annotations
Aspect: biological process
Evidence codes: IBA biological aspect of ancestor; IMP mutant phenotype

The process of defining the next site of bud emergence adjacent to the last site of bud emergence on a budding cell.

Genes annotated directly (2):
- BUD5 (Ras family guanine nucleotide exchange factor): involved in, IBA
- INT1 (Int1p): acts upstream of or within, IMP PMID:11694587 | involved in, IBA

Identifier: GO:0007120
Synonyms: axial bud site selection
Parent terms: is a cellular bud site selection; is a cell budding
